Disease: Duane retraction syndrome 3
Species: Drosophila melanogaster
Database: Alliance of Genome Resources disease annotations
Description: A Duane retraction syndrome that has material basis in heterozygous mutation in the MAFB gene on chromosome 20q12.
Identifier: DOID:0061029
Synonyms: Duane retraction syndrome 3 with or without deafness; Duane retraction syndrome type 3; Duane syndrome type 3; DURS3
Parent terms: is a autosomal dominant disease; is a Duane retraction syndrome
Evidence codes: IEA electronic annotation

Associated genes (1):
- tj (traffic jam): implicated via orthology, IEA based on MAFB (Hsa)
